# thromboxane-A synthase activity

Organism: Xenopus laevis
Source: Gene Ontology annotations
Aspect: molecular function
Evidence codes: IEA electronic annotation

Catalysis of the reaction: prostaglandin H(2) = thromboxane A(2).

Genes annotated directly (1):
- tbxas1.L (thromboxane A synthase 1 L homeolog): enables, IEA

Identifier: GO:0004796
Parent terms: is a intramolecular oxidoreductase activity
